Relations of Homo sapiens KCTD15 in curated interaction databases, through Pathway Commons

KCTD15 interacts with A2M (BioGRID) [PMID 29665387]; ACTBL2 (BioGRID) [PMID 29665387]; AHSG (BioGRID) [PMID 29665387]; AP2A1 (BioGRID) [PMID 29665387]; AP2A2 (BioGRID) [PMID 29665387]; APBB2 (IntAct) [PMID 32814053]; ATXN1 (IntAct/BioGRID) [PMID 23275563, 32814053]; CA10 (IntAct/BioGRID) [PMID 26186194, 28514442, 33961781]; CALCOCO2 (BioGRID) [PMID 33545068]; CCT5 (BioGRID) [PMID 29665387]; CEP192 (IntAct) [PMID 35709258]; CEP97 (BioGRID) [PMID 30404837]; CFL1 (BioGRID) [PMID 29665387]; CYSRT1 (IntAct/BioGRID) [PMID 32296183]; EHD2 (BioGRID) [PMID 29665387]; ENSA (IntAct/HPRD) [PMID 16169070]; FEV (IntAct/BioGRID) [PMID 35140242]; GSTM2 (BioGRID) [PMID 29665387]; HERC6 (BioGRID) [PMID 29665387]; HIF1AN (IntAct/BioGRID) [PMID 26972000]; HSPA1A (BioGRID) [PMID 33961781]; HSPA1B (BioGRID) [PMID 33961781]; HSPA5 (BioGRID) [PMID 29665387]; HSPA7 (BioGRID) [PMID 33961781]; HSPA8 (IntAct/BioGRID) [PMID 28514442, 29665387, 33961781].
KCTD15 interacts with HSPA9 (BioGRID) [PMID 29665387]; HSPB1 (IntAct) [PMID 32814053]; HTT (IntAct) [PMID 32814053]; KCTD1 (IntAct/BioGRID) [PMID 25416956, 29665387, 32296183]; KCTD19 (BioGRID) [PMID 33961781]; KCTD21 (BioGRID) [PMID 31685809]; KCTD3 (IntAct/BioGRID) [PMID 28514442, 33961781]; KIF1B (IntAct) [PMID 32814053]; KIF4A (BioGRID) [PMID 29665387]; LRRTM2 (BioGRID) [PMID 29665387]; MBD3L2 (BioGRID) [PMID 33961781]; MYL12A (BioGRID) [PMID 29665387]; NBPF19 (BioGRID) [PMID 32296183]; NME1 (BioGRID) [PMID 29665387]; NOTCH2NLA (IntAct/BioGRID) [PMID 25416956, 32296183]; NOTCH2NLC (IntAct) [PMID 32296183]; NOXA1 (IntAct/BioGRID) [PMID 32296183]; NSMF (IntAct/BioGRID) [PMID 28514442, 33961781]; NTAQ1 (IntAct/BioGRID) [PMID 32296183]; PDCD6 (BioGRID) [PMID 27716508]; PDIA6 (BioGRID) [PMID 29665387]; PEX26 (IntAct) [PMID 32814053]; PHGDH (BioGRID) [PMID 29665387]; PLEKHA4 (BioGRID) [PMID 31091453]; PRPF39 (IntAct/BioGRID) [PMID 28514442, 33961781].
KCTD15 interacts with PRPS1 (IntAct) [PMID 32814053]; RAB3B (BioGRID) [PMID 29665387]; REN (IntAct/BioGRID/HPRD) [PMID 16169070]; RUVBL2 (IntAct/BioGRID) [PMID 28514442, 33961781]; S100P (BioGRID) [PMID 33961781]; SOX2 (BioGRID) [PMID 34732716]; SP7 (IntAct/BioGRID) [PMID 35140242]; TARDBP (IntAct) [PMID 32814053]; TERF1 (BioGRID) [PMID 20811636]; TERF2 (BioGRID) [PMID 20811636]; TFAP2A (BioGRID) [PMID 23382213, 29665387]; TMEM184A (IntAct/BioGRID) [PMID 28514442, 33961781]; TOP3B (BioGRID) [PMID 35748872]; TP53 (BioGRID) [PMID 32807901]; TPM1 (BioGRID) [PMID 29665387]; TRIM27 (IntAct/HPRD) [PMID 16169070]; TRIM55 (BioGRID) [PMID 31391242]; TRIM63 (BioGRID) [PMID 31391242]; TTR (IntAct) [PMID 32814053]; TUBA1A (BioGRID) [PMID 29665387]; TUBB (BioGRID) [PMID 29665387]; WFS1 (IntAct) [PMID 32814053]; WIPI1 (IntAct/BioGRID/HPRD) [PMID 16169070]; YWHAB (BioGRID) [PMID 29665387]; YWHAE (BioGRID) [PMID 29665387].
KCTD15 interacts with YWHAQ (BioGRID) [PMID 29665387]; ZMYM2 (BioGRID) [PMID 32891193].